Drug targets in DrugBank (Homo sapiens), drug, status and target genes

GDC-0425 (status not stated): CHEK1
MK-8776 (status not stated): CHEK1
N-(4-OXO-5,6,7,8-TETRAHYDRO-4H-[1,3]THIAZOLO[5,4-C]AZEPIN-2-YL)ACETAMIDE (experimental): CHEK1
N-(5,6-DIPHENYLFURO[2,3-D]PYRIMIDIN-4-YL)GLYCINE (experimental): CHEK1
N-{5-[4-(4-METHYLPIPERAZIN-1-YL)PHENYL]-1H-PYRROLO[2,3-B]PYRIDIN-3-YL}NICOTINAMIDE (experimental): CHEK1
PF-477736 (status not stated): CHEK1
Prexasertib (status not stated): CHEK1
REL-(9R,12S)-9,10,11,12-TETRAHYDRO-9,12-EPOXY-1H-DIINDOLO[1,2,3-FG:3',2',1'-KL]PYRROLO[3,4-I][1,6]BENZODIAZOCINE-1,3(2H)-DIONE (experimental): CHEK1
Rabusertib (status not stated): CHEK1
SB-218078 (status not stated): CHEK1
XL844 (status not stated): CHEK1, CHEK2
[4-amino-2-(tert-butylamino)-1,3-thiazol-5-yl](phenyl)methanone (experimental): CHEK1
2-(Acetylamino)-2-Deoxy-6-O-Methyl-Alpha-D-Allopyranose (status not stated): CHIT1
2-acetylamino-2-deoxy-b-D-allopyranose (status not stated): CHIT1
Allosamizoline (status not stated): CHIT1
Argadin (status not stated): CHIT1
Argifin (status not stated): CHIT1
(3-EXO)-3-(10,11-DIHYDRO-5H-DIBENZO[A,D][7]ANNULEN-5-YLOXY)-8,8-DIMETHYL-8-AZONIABICYCLO[3.2.1]OCTANE (experimental): CHRFAM7A
Imidacloprid (status not stated): CHRFAM7A
Thiacloprid (experimental): CHRFAM7A
AF-710B (status not stated): CHRM1, SIGMAR1
Biperiden (approved): CHRM1
Blarcamesine (status not stated): CHRM1, SIGMAR1
Buclizine (approved): CHRM1, HRH1
Clidinium (approved): CHRM1
Cyclopentolate (approved): CHRM1, CHRM5
Cycrimine (approved): CHRM1
Metixene (approved): CHRM1
NGX267 (status not stated): CHRM1
Oxyphenonium (approved): CHRM1
Pirenzepine (approved): CHRM1
Propantheline (approved): CHRM1
Pyrantel (approved): CHRM1, GPR35
Revefenacin (approved): CHRM1
Sobetirome (status not stated): CHRM1, THRB
TAK-071 (status not stated): CHRM1
ALKS 27 (status not stated): CHRM2, CHRM3, CHRM1, CHRM4, CHRM5
Aceclidine (approved): CHRM2, CHRM3, CHRM1, CHRM4, CHRM5
Aclidinium (approved): CHRM2, CHRM3, CHRM1, CHRM4, CHRM5
Anisotropine methylbromide (approved): CHRM2, CHRM3, CHRM1, CHRM5
